Disease: cone-rod dystrophy 5
Species: Danio rerio
Database: Alliance of Genome Resources disease annotations
Description: A cone-rod dystrophy that has material basis in mutation in the PITPNM3 gene in chromosome region 17p13.2-p13.1.
Identifier: DOID:0111010
Synonyms: CORD5; PITPNM3-related condition
Parent terms: is a cone-rod dystrophy
Evidence codes: IEA electronic annotation

Associated genes (2):
- pitpnm3 (PITPNM family member 3): implicated via orthology, IEA based on PITPNM3 (Hsa)
- plrdgb (PITP-less RdgB-like protein): implicated via orthology, IEA based on PITPNM3 (Hsa)
